microRNA set: AATF
Species: Homo sapiens
Database: miEAA, NPInter mature

microRNAs (10):
hsa-miR-151a-3p, hsa-miR-642a-5p, hsa-miR-181b-3p, hsa-miR-149-3p, hsa-miR-613, hsa-miR-146a-3p, hsa-miR-382-5p, hsa-miR-339-5p, hsa-miR-874-3p, hsa-miR-22-3p
